# zinc ion import into synaptic vesicle

Organism: Gallus gallus
Source: Gene Ontology annotations
Aspect: biological process
Evidence codes: IEA electronic annotation

The directed movement of Zn2+ ions from the cytoplasm into the lumen of a cytoplasmic vesicle.

Genes annotated directly (1):
- SLC30A3 (solute carrier family 30 member 3): involved in, IEA

Identifier: GO:0099180
Synonyms: zinc import into synaptic vesicle; Zn2+ import into synaptic vesicle
Parent terms: is a zinc ion import into organelle
